GO term: plasma membrane lactate transport
Species: Bos taurus
Database: Gene Ontology annotations
Description: The directed movement of lactate across a plasma membrane.
Identifier: GO:0035879
Synonyms: lactate plasma membrane transport
Parent terms: is a lactate transmembrane transport
Aspect: biological process
Evidence codes: IBA biological aspect of ancestor; ISS sequence or structural similarity

Genes annotated directly (2):
- LOC509911 (monocarboxylate transporter 1): involved in, IBA
- SLC16A1 (solute carrier family 16 member 1): involved in, ISS; IBA
